duplication of the distal phalanx of hand
Homo sapiens, Harmonizome dataset HPO Gene-Disease Associations

This term applies if one or more of the distal phalanges of the hand are either partially duplicated, depending on severity leading to a broad or bifid appearance of the phalanges, or completely duplicated. (Human Phenotype Ontology, HP_0009883)

Link: http://compbio.charite.de/hpoweb/showterm?id=HP:0009883
Set type: phenotype
Association: gene-phenotype associations by mapping disease genes to disease phenotypes
Measurement: association by data aggregation

Genes (7):
- TWIST1 (twist family bHLH transcription factor 1)
- WNT5A (Wnt family member 5A)
- CANT1 (calcium activated nucleotidase 1)
- FGFR2 (fibroblast growth factor receptor 2)
- LMBR1 (limb development membrane protein 1)
- KIF7 (kinesin family member 7)
- ROR2 (ROR family WNT receptor 2)
